# ulnar-mammary syndrome

Organism: Drosophila melanogaster
Source: Alliance of Genome Resources disease annotations
Evidence codes: IEA electronic annotation

A syndrome that is characterized by posterior limb deficiencies or duplications, apocrine/mammary gland hypoplasia and, or dysfunction, abnormal dentition, delayed puberty in males, and genital anomalies and that has material basis in heterozygous mutation in the TBX3 gene.

Associated genes (1):
- bi (bifid): implicated via orthology, IEA based on TBX3 (Hsa), Tbx3 (Mmu)

Identifier: DOID:0060614
Synonyms: Pallister ulnar-mammary syndrome; Schinzel syndrome; ulnar-mammary syndrome of Pallister; UMS
Parent terms: is a autosomal dominant disease; is a syndrome; is a breast disease; is a Multiple Abnormalities
